Organism: Mus musculus
Source: CellMarker 2.0
Tissue: Hippocampus
Condition: normal

Marker genes (4):
- Dcx (doublecortin): experiment (PMID 31209021)
- Eomes (eomesodermin): experiment (PMID 31209021)
- Neurod1 (neurogenic differentiation 1): experiment (PMID 31209021)
- Sox11 (SRY (sex determining region Y)-box 11): experiment (PMID 31209021)

Cell type: Intermediate progenitor cell, Hippocampus
Papers: α2-Chimaerin is essential for neural stem cell homeostasis in mouse adult neurogenesis. Proceedings of the National Academy of Sciences of the United States of America 2019 (PMID 31209021)
